small intestine wall
Mus musculus, Alliance of Genome Resources curated wild-type expression

Identifier: EMAPA:35785
Parent terms: is a intestine wall; part of small intestine
Child terms with annotated genes: small intestine mucosa (179); small intestine smooth muscle (23); small intestine submucosa (3)
Aspect: anatomical structure

Genes expressed here (6):
- Acta2 (actin alpha 2, smooth muscle, aorta): (TS27, immunohistochemistry) PMID:26923665
- Angpt2 (angiopoietin 2): (TS26, immunohistochemistry) PMID:18836739
- Atp1a1 (ATPase, Na+/K+ transporting, alpha 1 polypeptide): (TS24, RNA in situ) PMID:8203495
- Bnc1 (basonuclin zinc finger protein 1): (TS27, immunohistochemistry) PMID:26923665
- Mid1 (midline 1): (TS24, RNA in situ) PMID:9467009
- Tnfaip2 (tumor necrosis factor, alpha-induced protein 2): (TS28, RNA in situ) PMID:8106408

Further genes annotated to more specific terms (191):
Abcf1, Acvr1, Adgre1, Aldh1a1, Aldh1a3, Alox5, Apob, Appl2, Arf6, Asah2, Aspm, Atp1b1, Axl, Bcam, Bco1, Bmp7, Bmpr1a, Bmpr2, Ca12, Calca, Carmn, Cck, Ccn2, Ccn5, Cd2ap,
Cdh1, Cdh4, Cdkn1a, Cdx1, Cdx2, Ceacam1, Chga, Clu, Col23a1, Creb3l3, Csrp2, Ctnna1, Ctnnb1, Dclk1, Dll1, Dll4, Dsc2, Epcam, Extl3, Ezr, Fgf1, Fgf9, Fgfbp1, Fgfr2, Fn1,
Fosl2, Foxa1, Foxa2, Gata4, Gata6, Gdnf, Ghrl, Gip, Gja1, Gnat3, Gpa33, Gpx7, Grp, Grpr, Gsn, H1f10, Hes1, Hes5, Hes6, Hes7, Hint1, Hltf, Hnf4a, Hnf4g, Hoxd1,
Igf2r, Il6, Il7, Isl1, Itga2, Itga4, Itgb1, Itln1, Jag1, Jag2, Kit, Klf5, Kras, Krt19, Lama1, Lamb2, Lamc2, Lcp1, Lfng, Lgals9, Lgr4, Lgr5, Liph, Lmo4, Lyz1,
Lyz2, M6pr, Malrd1, Map3k7, Mdk, Mfng, Mir200b, Mir205hg, Mki67, Mrc1, Mrtfa, Mrtfb, Msi1, Msx2, Muc2, Mxd1, Myh14, Myh9, Myo1a, Myo7a, Ndrg2, Nedd1, Neurog3, Nfe2l2, Nherf1,
Notch1, Notch2, Notch3, Notch4, Ntf3, Ocln, Pam16, Parp14, Parp9, Pcna, Pde11a, Pde2a, Pdgfra, Pdx1, Pla2g1b, Plagl2, Pls1, Pls3, Pou2f3, Psap, Ptpn18, Ptprh, Qsox1, Rbm19, Rbm8a2,
Reg1, Reg3b, Reg3g, Rfng, Rgma, Rras2, Saa1, Sbds, Scara5, Sct, Sema4g, Shh, Shroom2, Slc10a2, Slc1a4, Slc4a10, Smad3, Sp1, Spink1, Spry2, Sst, Stau1, Stk16, Syt1, Tacstd2,
Tfec, Tff3, Thbs1, Tjp1, Tlr4, Tlr9, Tmprss15, Tmprss2, Tnc, Tnmd, Trpv1, Uchl1, Vil1, Vsir, Zeb1, Zfp423
